# NONMMUG038881

Organism: Mus musculus
Source: miEAA, NPInter mature

microRNAs (5):
- mmu-miR-107-3p
- mmu-miR-199b-5p
- mmu-miR-376b-3p
- mmu-miR-103-3p
- mmu-miR-199a-5p
